Kinase: TIE2 (TEK receptor tyrosine kinase)
Species: Homo sapiens
Database: KEA3, The Kinase Library library
Content: substrates predicted from peptide-array kinase motifs

Predicted substrates (70):
- PDGFRA (platelet derived growth factor receptor alpha)
- ARAF (A-Raf proto-oncogene, serine/threonine kinase)
- CD22 (CD22 molecule)
- PRPF31 (pre-mRNA processing factor 31)
- TES (testin LIM domain protein)
- ANXA4 (annexin A4)
- TJP1 (tight junction protein 1)
- GRB7 (growth factor receptor bound protein 7)
- ZNF24 (zinc finger protein 24)
- CHERP (calcium homeostasis endoplasmic reticulum protein)
- SACK1B (scaffolding CK1 anchoring protein B)
- CD6 (CD6 molecule)
- RIC1 (RIC1 partner of RAB6A GEF complex)
- PTPRB (protein tyrosine phosphatase receptor type B)
- PRKCD (protein kinase C delta)
- TRIOBP (TRIO and F-actin binding protein)
- RIPOR3 (RIPOR family member 3)
- FCRL4 (Fc receptor like 4)
- JCAD (junctional cadherin 5 associated)
- ASAP2 (ArfGAP with SH3 domain, ankyrin repeat and PH domain 2)
- NTRK3 (neurotrophic receptor tyrosine kinase 3)
- PLEKHA7 (pleckstrin homology domain containing A7)
- TC2N (tandem C2 domains, nuclear)
- TRIP11 (thyroid hormone receptor interactor 11)
- CSF1R (colony stimulating factor 1 receptor)
- PJA2 (praja ring finger ubiquitin ligase 2)
- TWF1 (twinfilin actin binding protein 1)
- NKRF (NFKB repressing factor)
- SQSTM1 (sequestosome 1)
- SNCB (synuclein beta)
- MRTFB (myocardin related transcription factor B)
- CENPE (centromere protein E)
- COPB2 (coat protein complex I subunit beta 2)
- SCARF1 (scavenger receptor class F member 1)
- KIT (KIT proto-oncogene, receptor tyrosine kinase)
- ARHGDIB (Rho GDP dissociation inhibitor beta)
- ELP3 (elongator acetyltransferase complex subunit 3)
- AFDN (afadin, adherens junction formation factor)
- SDCBP (syndecan binding protein)
- FCHO1 (FCH and mu domain containing endocytic adaptor 1)
- ALMS1 (ALMS1 centrosome and basal body associated protein)
- DLG3 (discs large MAGUK scaffold protein 3)
- GCSAM (germinal center associated signaling and motility)
- RALGPS2 (Ral GEF with PH domain and SH3 binding motif 2)
- PTPN12 (protein tyrosine phosphatase non-receptor type 12)
- DYRK1B (dual specificity tyrosine phosphorylation regulated kinase 1B)
- GCSAML (germinal center associated signaling and motility like)
- ARHGDIA (Rho GDP dissociation inhibitor alpha)
- LRP10 (LDL receptor related protein 10)
- SH2D1B (SH2 domain containing 1B)
- CD226 (CD226 molecule)
- PHLDB3 (pleckstrin homology like domain family B member 3)
- PTPRJ (protein tyrosine phosphatase receptor type J)
- PKP4 (plakophilin 4)
- IFNAR1 (interferon alpha and beta receptor subunit 1)
- UNG (uracil DNA glycosylase)
- PLEKHA6 (pleckstrin homology domain containing A6)
- PLXNB1 (plexin B1)
- HNRNPR (heterogeneous nuclear ribonucleoprotein R)
- TIAM1 (TIAM Rac1 associated GEF 1)
- LPP (LIM domain containing preferred translocation partner in lipoma)
- PDGFRB (platelet derived growth factor receptor beta)
- CSF2RB (colony stimulating factor 2 receptor subunit beta)
- DYRK1A (dual specificity tyrosine phosphorylation regulated kinase 1A)
- CKS1B (CDC28 protein kinase regulatory subunit 1B)
- GRAMD4 (GRAM domain containing 4)
- KAZN (kazrin, periplakin interacting protein)
- FOXK1 (forkhead box K1)
- FLT3 (fms related receptor tyrosine kinase 3)
- GDI2 (GDP dissociation inhibitor 2)
